Organism: Rattus norvegicus
Source: Gene Ontology annotations
Aspect: biological process
Evidence codes: IBA biological aspect of ancestor; IEP expression pattern; ISO sequence orthology

Genes annotated directly (8):
- Camp (cathelicidin antimicrobial peptide): involved in, IEP PMID:29396644
- Dspp (dentin sialophosphoprotein): acts upstream of or within, ISO | involved in, IEP PMID:24502800; IBA
- Fam20c (FAM20C, golgi associated secretory pathway kinase): acts upstream of or within, ISO
- Fpr2 (formyl peptide receptor 2): involved in, IEP PMID:29396644
- Runx2 (RUNX family transcription factor 2): involved in, IEP PMID:31710760
- Serpine1 (serpin family E member 1): involved in, ISO
- Slc34a1 (solute carrier family 34 member 1): involved in, IEP PMID:12369784
- Smpd3 (sphingomyelin phosphodiesterase 3): acts upstream of or within, ISO

GO term: dentinogenesis
The process whose specific outcome is the formation of dentin, the mineralized tissue that constitutes the major bulk of teeth. Dentin may be one of three types: primary dentin, secondary dentin, and tertiary dentin.
Identifier: GO:0097187
Synonyms: dentin development; dentine development
Parent terms: is a odontogenesis of dentin-containing tooth; is a anatomical structure formation involved in morphogenesis
